# 11-beta-hydroxysteroid dehydrogenase (NADP+) activity

Organism: Sus scrofa
Source: Gene Ontology annotations
Aspect: molecular function
Evidence codes: IBA biological aspect of ancestor; IEA electronic annotation

Catalysis of the reaction: an 11-beta-hydroxysteroid + NADP+ = an 11-oxosteroid + NADPH + H+.

Genes annotated directly (1):
- HSD11B1 (hydroxysteroid 11-beta dehydrogenase 1): enables, IEA; IBA

Further genes annotated to more specific terms (1):
HSD11B1L

Identifier: GO:0070524
Parent terms: is a steroid dehydrogenase activity, acting on the CH-OH group of donors, NAD or NADP as acceptor
Child terms with annotated genes: cortisol dehydrogenase (NADP+) activity (1)
